Septic shock
Homo sapiens, Enrichr library PheWeb 2019

Set type: genes mapped to variants associated with a trait
Resource: http://pheweb.sph.umich.edu/

Genes (21):
- HABP2 (hyaluronan binding protein 2)
- PTGDR (prostaglandin D2 receptor)
- ARHGAP17 (Rho GTPase activating protein 17)
- RNF19A (ring finger protein 19A, RBR E3 ubiquitin protein ligase)
- GOLIM4 (golgi integral membrane protein 4)
- THSD4 (thrombospondin type 1 domain containing 4)
- SIAH2 (siah E3 ubiquitin protein ligase 2)
- LMBRD1 (LMBR1 domain containing 1)
- HIF1AN (hypoxia inducible factor 1 subunit alpha inhibitor)
- CYP4F3 (cytochrome P450 family 4 subfamily F member 3)
- BDP1 (BDP1 general transcription factor IIIB subunit)
- CCDC171 (coiled-coil domain containing 171)
- PERP (p53 apoptosis effector related to PMP22)
- EML4 (EMAP like 4)
- NID2 (nidogen 2)
- RP11-10A14.4
- CHD8 (chromodomain helicase DNA binding protein 8)
- EIF2B5 (eukaryotic translation initiation factor 2B subunit epsilon)
- ARHGAP23 (Rho GTPase activating protein 23)
- CCZ1B (CCZ1B vacuolar protein trafficking and biogenesis associated)
- GAS1 (growth arrest specific 1)
